Disease: Charcot-Marie-Tooth disease X-linked recessive 4
Species: Danio rerio
Database: Alliance of Genome Resources disease annotations
Description: A Charcot-Marie-Tooth disease X-linked that has material basis in mutation in the AIFM1 gene on chromosome Xq26.
Identifier: DOID:0110212
Synonyms: axonal motor-sensory neuropathy with deafness and mental retardation; Charcot-Marie-Tooth disease with deafness and mental retardation; Charcot-Marie-Tooth disease X-linked recessive, type 4; CMT4X; CMTX4; Cowchock syndrome
Parent terms: is a Charcot-Marie-Tooth disease type X; is a X-linked recessive disease; is a sensorineural hearing loss; is a X-Linked Intellectual Developmental Disorders
Evidence codes: IEA electronic annotation

Associated genes (1):
- aifm1 (apoptosis inducing factor mitochondria associated 1): implicated via orthology, IEA based on AIFM1 (Hsa)
